# Ragulator complex

Organism: Bos taurus
Source: Gene Ontology annotations
Aspect: cellular component
Evidence codes: IBA biological aspect of ancestor; IEA electronic annotation; ISS sequence or structural similarity

A vacuolar membrane-anchored guanine nucleotide exchange factor (GEF) complex for the Rag GTPases (Gtr1-Gtr2 GTPase complex GO:1990131) in TORC1 signaling pathway. In human, Ragulator is comprised of the membrane anchor subunit LAMTOR1 (Meh1p in S. cerevisiae, Lam1 in S. pombe), a GEF subunit LAMTOR2 ( Slm4 in S. cerevisiae , Lam2 in S. pombe ) , LAMTOR3 (no S. cerevisiae ortholog identified, Lam3 in S. pombe) , LAMTOR4 (no S. cerevisiae ortholog identified, Lam4 in S. pombe), and LAMTOR5 (no S. cerevisiae or S. pombe ortholog identified).

Genes annotated directly (7):
- LAMTOR1 (late endosomal/lysosomal adaptor, MAPK and MTOR activator 1): part of, IEA; ISS; IBA
- LAMTOR2 (late endosomal/lysosomal adaptor, MAPK and MTOR activator 2): part of, ISS; IBA; IEA
- LAMTOR3 (late endosomal/lysosomal adaptor, MAPK and MTOR activator 3): part of, ISS; IBA
- LAMTOR4 (late endosomal/lysosomal adaptor, MAPK and MTOR activator 4): part of, IEA; ISS; IBA
- LAMTOR5 (late endosomal/lysosomal adaptor, MAPK and MTOR activator 5): part of, IEA; ISS; IBA
- LOC132345539 (ragulator complex protein LAMTOR5-like): part of, IEA; IBA
- SLC38A9 (solute carrier family 38 member 9): colocalizes with, IEA

Identifier: GO:0071986
Synonyms: MAPKSP1/ROBLD3/C11orf59 complex; Rag GEF
Parent terms: is a guanyl-nucleotide exchange factor complex; is a membrane protein complex; part of vacuolar membrane
